Relations of Homo sapiens LGALSL in MSigDB transcription factor motif sets, through Pathway Commons

LGALSL has its expression controlled by FOXF2; HLF; JUN; LEF1; MEF2A; NF1; NFIL3; TBP.